microRNA set: Hearing loss
Species: Homo sapiens
Database: miEAA, MNDR precursor

microRNAs (412):
hsa-mir-181d, hsa-mir-339, hsa-mir-600, hsa-mir-31, hsa-mir-378e, hsa-mir-611, hsa-mir-33b, hsa-mir-410, hsa-mir-1256, hsa-mir-122, hsa-mir-567, hsa-mir-106b, hsa-mir-765, hsa-mir-370, hsa-mir-377, hsa-mir-187, hsa-mir-646, hsa-mir-106a, hsa-mir-1827, hsa-mir-92b, hsa-mir-338, hsa-mir-449b, hsa-mir-520c, hsa-mir-378c, hsa-mir-627,
hsa-mir-132, hsa-mir-323a, hsa-mir-575, hsa-mir-621, hsa-mir-373, hsa-mir-630, hsa-mir-221, hsa-mir-191, hsa-mir-367, hsa-mir-638, hsa-mir-33a, hsa-mir-495, hsa-mir-323b, hsa-mir-629, hsa-mir-421, hsa-mir-570, hsa-mir-1469, hsa-mir-23b, hsa-mir-571, hsa-mir-424, hsa-mir-155, hsa-mir-22, hsa-mir-637, hsa-mir-599, hsa-mir-199b,
hsa-mir-513b, hsa-mir-302a, hsa-mir-601, hsa-mir-208a, hsa-mir-744, hsa-mir-658, hsa-mir-186, hsa-mir-519c, hsa-mir-147b, hsa-mir-642a, hsa-mir-1271, hsa-mir-95, hsa-mir-1260a, hsa-mir-602, hsa-mir-134, hsa-mir-661, hsa-mir-324, hsa-mir-320e, hsa-mir-944, hsa-mir-542, hsa-mir-769, hsa-mir-98, hsa-mir-337, hsa-mir-942, hsa-mir-520a,
hsa-mir-18a, hsa-mir-874, hsa-mir-448, hsa-mir-297, hsa-mir-603, hsa-mir-197, hsa-mir-511, hsa-mir-216b, hsa-mir-27b, hsa-mir-610, hsa-mir-378h, hsa-mir-34b, hsa-mir-450b, hsa-mir-34c, hsa-mir-214, hsa-mir-662, hsa-mir-224, hsa-mir-561, hsa-mir-1234, hsa-mir-147a, hsa-mir-519d, hsa-mir-378g, hsa-mir-135b, hsa-mir-491, hsa-mir-1207,
hsa-mir-532, hsa-mir-215, hsa-mir-524, hsa-mir-146b, hsa-mir-526b, hsa-mir-3148, hsa-mir-150, hsa-mir-127, hsa-mir-4257, hsa-mir-499b, hsa-mir-766, hsa-mir-365a, hsa-mir-342, hsa-mir-99a, hsa-mir-1301, hsa-mir-423, hsa-mir-425, hsa-mir-767, hsa-mir-378i, hsa-mir-1180, hsa-mir-30a, hsa-mir-592, hsa-mir-30e, hsa-mir-133b, hsa-mir-15b,
hsa-mir-519e, hsa-mir-340, hsa-mir-28, hsa-mir-454, hsa-mir-346, hsa-mir-151a, hsa-mir-1247, hsa-mir-615, hsa-mir-181c, hsa-mir-107, hsa-let-7c, hsa-mir-933, hsa-mir-326, hsa-mir-3940, hsa-mir-193a, hsa-mir-582, hsa-mir-302b, hsa-mir-375, hsa-mir-202, hsa-mir-302c, hsa-mir-2355, hsa-mir-1179, hsa-let-7i, hsa-mir-591, hsa-mir-569,
hsa-mir-518b, hsa-mir-455, hsa-mir-490, hsa-mir-500b, hsa-mir-4306, hsa-mir-190b, hsa-mir-489, hsa-mir-657, hsa-mir-577, hsa-mir-196b, hsa-mir-1297, hsa-mir-938, hsa-mir-20a, hsa-mir-1249, hsa-mir-381, hsa-mir-17, hsa-mir-302e, hsa-mir-494, hsa-mir-552, hsa-mir-21, hsa-mir-520d, hsa-mir-1299, hsa-mir-1245b, hsa-mir-520h, hsa-mir-451a,
hsa-mir-188, hsa-mir-544b, hsa-mir-641, hsa-mir-659, hsa-mir-146a, hsa-mir-376b, hsa-mir-376c, hsa-mir-154, hsa-mir-663a, hsa-mir-298, hsa-mir-10a, hsa-mir-499a, hsa-mir-504, hsa-mir-195, hsa-mir-2861, hsa-mir-145, hsa-mir-217, hsa-mir-125a, hsa-mir-506, hsa-mir-544a, hsa-mir-96, hsa-mir-596, hsa-mir-432, hsa-mir-361, hsa-mir-383,
hsa-mir-485, hsa-mir-369, hsa-mir-518c, hsa-mir-126, hsa-mir-518e, hsa-mir-671, hsa-mir-1287, hsa-mir-30b, hsa-mir-93, hsa-mir-3163, hsa-mir-625, hsa-mir-384, hsa-mir-503, hsa-mir-192, hsa-mir-648, hsa-mir-205, hsa-mir-328, hsa-mir-507, hsa-mir-378b, hsa-mir-149, hsa-mir-365b, hsa-mir-758, hsa-mir-1181, hsa-mir-200c, hsa-mir-449a,
hsa-mir-148b, hsa-mir-520b, hsa-mir-200b, hsa-mir-330, hsa-mir-922, hsa-mir-608, hsa-mir-545, hsa-mir-1258, hsa-mir-140, hsa-mir-593, hsa-mir-10b, hsa-mir-484, hsa-mir-29c, hsa-mir-32, hsa-mir-27a, hsa-mir-655, hsa-mir-492, hsa-mir-527, hsa-mir-647, hsa-mir-708, hsa-mir-498, hsa-mir-523, hsa-mir-500a, hsa-mir-612, hsa-mir-488,
hsa-mir-1229, hsa-mir-605, hsa-mir-335, hsa-mir-518f, hsa-mir-211, hsa-mir-1303, hsa-mir-551a, hsa-mir-1245a, hsa-mir-139, hsa-mir-636, hsa-mir-640, hsa-mir-433, hsa-mir-29a, hsa-mir-99b, hsa-mir-557, hsa-mir-508, hsa-mir-204, hsa-mir-1915, hsa-mir-345, hsa-mir-519b, hsa-mir-3151, hsa-mir-595, hsa-mir-487a, hsa-mir-539, hsa-mir-487b,
hsa-mir-20b, hsa-mir-142, hsa-mir-1202, hsa-mir-374a, hsa-mir-409, hsa-mir-628, hsa-mir-152, hsa-mir-663b, hsa-mir-619, hsa-mir-564, hsa-mir-362, hsa-mir-660, hsa-mir-513c, hsa-mir-574, hsa-let-7d, hsa-mir-183, hsa-let-7e, hsa-mir-617, hsa-mir-300, hsa-mir-1471, hsa-mir-1290, hsa-mir-302d, hsa-mir-222, hsa-let-7b, hsa-mir-885,
hsa-mir-30d, hsa-mir-452, hsa-mir-598, hsa-mir-431, hsa-mir-650, hsa-mir-3196, hsa-mir-372, hsa-mir-331, hsa-mir-200a, hsa-mir-1266, hsa-mir-1183, hsa-mir-1323, hsa-mir-379, hsa-mir-589, hsa-mir-675, hsa-mir-198, hsa-mir-1293, hsa-mir-614, hsa-mir-583, hsa-mir-378f, hsa-mir-26b, hsa-mir-520g, hsa-mir-185, hsa-mir-510, hsa-mir-296,
hsa-mir-34a, hsa-mir-497, hsa-mir-371a, hsa-mir-193b, hsa-mir-1296, hsa-mir-652, hsa-mir-1322, hsa-mir-325, hsa-mir-151b, hsa-mir-572, hsa-mir-873, hsa-mir-23a, hsa-mir-449c, hsa-mir-483, hsa-mir-130a, hsa-mir-1305, hsa-mir-136, hsa-mir-935, hsa-mir-1228, hsa-mir-223, hsa-mir-590, hsa-mir-382, hsa-mir-148a, hsa-mir-1224, hsa-mir-3186,
hsa-mir-642b, hsa-mir-320a, hsa-mir-501, hsa-mir-141, hsa-mir-301b, hsa-mir-18b, hsa-mir-25, hsa-mir-520f, hsa-mir-451b, hsa-mir-718, hsa-mir-216a, hsa-mir-520e, hsa-mir-299, hsa-mir-1236, hsa-mir-130b, hsa-mir-633, hsa-mir-100, hsa-mir-616, hsa-mir-1275, hsa-mir-429, hsa-mir-208b, hsa-mir-363, hsa-mir-525, hsa-mir-505, hsa-mir-654,
hsa-let-7g, hsa-mir-668, hsa-mir-19a, hsa-mir-517c, hsa-mir-502, hsa-mir-635, hsa-mir-212, hsa-mir-301a, hsa-mir-210, hsa-mir-1246, hsa-mir-2110, hsa-mir-711, hsa-mir-1231, hsa-mir-374b, hsa-mir-144, hsa-mir-15a, hsa-mir-548c, hsa-mir-1909, hsa-mir-378a, hsa-mir-584, hsa-mir-624, hsa-mir-548b, hsa-mir-493, hsa-mir-1286, hsa-mir-760,
hsa-mir-422a, hsa-mir-182, hsa-mir-1227, hsa-mir-302f, hsa-mir-143, hsa-mir-632, hsa-mir-411, hsa-mir-622, hsa-mir-517a, hsa-mir-190a, hsa-mir-522, hsa-mir-1273c
